# regulation of oxygen metabolic process

Organism: Homo sapiens
Source: Gene Ontology annotations
Aspect: biological process
Evidence codes: IEA electronic annotation; ISS sequence or structural similarity

Any process that modulates the frequency, rate or extent of oxygen metabolic process.

Genes annotated directly (1):
- RNF34 (ring finger protein 34): involved in, ISS; IEA

Identifier: GO:2000374
Synonyms: regulation of diatomic oxygen metabolic process; regulation of oxygen metabolism
Parent terms: is a regulation of metabolic process
Regulates: regulates oxygen metabolic process
